NEB (Homo sapiens): relations recorded in curated interaction databases

NEB interacts with ABI1 (IntAct/HPRD) [PMID 15048123]; ABTB2 (BioGRID) [PMID 33961781]; ACO1 (IntAct/BioGRID) [PMID 23414517]; ACTB (IntAct/BioGRID) [PMID 30021884]; ACTG2 (BioGRID) [PMID 25110572]; ACTN4 (HPRD) [PMID 11882289]; AKTIP (IntAct/BioGRID) [PMID 23414517]; APC (IntAct/BioGRID) [PMID 20936779]; CALM1 (BioGRID) [PMID 15840729]; CALM2 (BioGRID) [PMID 15840729]; CALM3 (BioGRID) [PMID 15840729]; CAPZA1 (IntAct) [PMID 16902413]; CIAO1 (BioGRID) [PMID 37689310]; DES (BioGRID/HPRD) [PMID 11309420, 12064939]; DOCK9 (IntAct/BioGRID) [PMID 23414517]; DVL2 (BioGRID) [PMID 34299191]; DYSF (IntAct/BioGRID) [PMID 23414517]; ENO3 (IntAct/BioGRID) [PMID 23414517]; FBXL13 (BioGRID) [PMID 29348145]; H2BC21 (IntAct/BioGRID) [PMID 30021884]; H4C1 (IntAct/BioGRID) [PMID 30021884]; H4C11 (IntAct/BioGRID) [PMID 30021884]; H4C12 (IntAct/BioGRID) [PMID 30021884]; H4C13 (IntAct/BioGRID) [PMID 30021884]; H4C14 (IntAct/BioGRID) [PMID 30021884].
NEB interacts with H4C15 (IntAct/BioGRID) [PMID 30021884]; H4C16 (IntAct/BioGRID) [PMID 30021884]; H4C2 (IntAct/BioGRID) [PMID 30021884]; H4C3 (IntAct/BioGRID) [PMID 30021884]; H4C4 (IntAct/BioGRID) [PMID 30021884]; H4C5 (IntAct/BioGRID) [PMID 30021884]; H4C6 (IntAct/BioGRID) [PMID 30021884]; H4C8 (IntAct/BioGRID) [PMID 30021884]; H4C9 (IntAct/BioGRID) [PMID 30021884]; HIPK1 (BioGRID) [PMID 23602568]; KLHL40 (BioGRID) [PMID 24960163, 30986853]; KLHL41 (IntAct/BioGRID) [PMID 23414517, 30986853]; LATS1 (BioGRID) [PMID 33961781]; LIMS1 (IntAct/BioGRID) [PMID 23414517]; MAPK1 (BioGRID) [PMID 22939629]; MAPK14 (IntAct/BioGRID) [PMID 23602568]; MCM2 (BioGRID) [PMID 25963833]; MECOM (BioGRID) [PMID 33961781]; MTDH (BioGRID) [PMID 22199357]; MYOM2 (IntAct/BioGRID) [PMID 23414517]; MYPN (IntAct/BioGRID) [PMID 11309420, 12482578]; NEK4 (IntAct/BioGRID) [PMID 25798074]; NR3C1 (BioGRID) [PMID 31182584]; OPTN (IntAct/BioGRID) [PMID 23414517]; P3H3 (HPRD) [PMID 11309420].
NEB interacts with PCNA (IntAct) [PMID 26030842]; PRKAB2 (IntAct/BioGRID) [PMID 28514442]; PTPN11 (IntAct/BioGRID) [PMID 23414517]; ROCK1 (IntAct) [PMID 21281639]; RSPH6A (BioGRID) [PMID 33961781]; S100A10 (IntAct/BioGRID) [PMID 30021884]; SMURF2 (IntAct) [PMID 18157088]; SNTA1 (IntAct/BioGRID) [PMID 18468998]; SOS1 (IntAct) [PMID 12482578]; SP1 (BioGRID) [PMID 22266860]; STK3 (IntAct/BioGRID) [PMID 23455922]; STRADB (IntAct/BioGRID) [PMID 23414517]; STYXL1 (IntAct) [PMID 17353931]; SVIL (IntAct) [PMID 18639526]; TMOD1 (BioGRID/HPRD) [PMID 11016930]; TMOD4 (BioGRID) [PMID 11016930]; TPM1 (BioGRID) [PMID 25110572]; TPM2 (BioGRID) [PMID 25110572]; TRIM55 (BIND/BioGRID) [PMID 15967462, 18157088]; TRIM63 (IntAct/BioGRID) [PMID 15967462, 18157088]; TRIM67 (BioGRID) [PMID 36215168]; TSPAN33 (BioGRID) [PMID 33961781]; TTN (IntAct/HPRD) [PMID 11851340, 12482578, 16902413]; TULP3 (IntAct/BioGRID) [PMID 23414517]; USP7 (BioGRID) [PMID 36243803].
NEB interacts with VCP (BioGRID) [PMID 29599191]; VIM (IntAct/BioGRID) [PMID 30021884]; XIRP1 (BioGRID) [PMID 23985323]; XIRP2 (BioGRID) [PMID 23985323].